Organism: Mus musculus
Source: MSigDB 2026.2.Mm, GO molecular function

Members (179):
Hsp90aa1, Ywhaz, Rims2, Scn7a, Pkd1, Dpp10, Kcnq1, Scn5a, Gstm7, Phpt1, Hsp90ab1, Rapgef3, Homer1, Vdac1, Lrrc38, Pirt, Kcne1, Yes1, Kcnb2, Ap2m1, Kcne4, Kcnh1, Ywhah, Scn10a, Kcnip1,
Fgf13, Pias3, Nedd4, Ywhae, Atp2a2, Actn3, Mtor, Kcnb1, Rims3, Ank3, Akap6, Fgf12, Cherp, Itpr2, Usp10, Hrc, Kcnc1, Sh3gl1, Pycard, Cbarp, Flna, Slc8a1, Tcaf2, S100a10, Tcaf1,
Ppp1r9a, Id2, Ppm1a, Cav3, Lrrk2, Abcc8, Dynlt1b, Nedd4l, Stac, Gopc, Vamp2, Akap9, Calm2, Ppp1r9b, Src, Kcnab2, Cdh5, Scn1b, Snta1, Rasa1, Crbn, Kcnh5, Calm3, Cav1, Lrrc26,
Casr, Cacna1c, Rims4, Cib1, Eif3e, Pacs1, Ank2, Slc5a3, Bag2, Pkd2l1, Grina, Wwp2, Agrn, Cabp4, Atp1a1, Negr1, Trappc2, Hap1, Oxsr1, Trf, Fxyd1, Kcnj11, Gpd1l, Lrrc52, Nos1,
Cntnap2, Itpr1, Tjp1, Smim26, Actn2, Nherf1, Stx1a, Diaph1, Abcc9, Ppp2cb, Iqschfp, Fmr1, Rnf207, Kcng4, Tspan18, Wnk3, Ctnnb1, Trpc1, Smim43, Fhl1, Pkd1l3, Kcnip3, Kcne2, Zfas1, Cabp1,
Rbp2, Kcnip2, Tspo, Snap25, Camk2d, Fkbp1a, Herpud1, Pde4b, Pln, Tjp2, Ppp2ca, Htt, Pde4d, Panx1, Tmem74, Kcne3, Rims1, Kcnab3, Lrrc55, Kcnc2, Pkd2, Actn4, Dlg1, Arrb1, Stk39,
Pgk1, Prnp, Mastl, Epn1, Tcap, Nptn, Atp2a3, Scn4b, Rangrf, Kcne5, Arl6ip5, Bak1, Fyn, Ywhaq, Ank1, Scn3b, Kcnab1, Tcaf3, Rem1, Kcnq3, Lyn, Tlk2, Prkcsh, Trp53, Fkbp1b,
Mpp2, Sh3gl2, Calm1, Actn1

Gene list: GOMF_TRANSMEMBRANE_TRANSPORTER_BINDING
transmembrane transporter binding
Exact source: GO:0044325
